Organism: Mus musculus
Source: Enrichr library ChEA 2022
Set type: target genes near binding peaks of a transcription factor in ChIP experiments
Resource: https://maayanlab.cloud/chea3/

Genes (1639):
Klhl11, Tnks2, Fam98c, Sharpin, Stk11ip, Sco2, Mlf2, Sec61g, Apmap, Grhpr, Asb3, Snrpe, Plekhm3, Fbxo45, Pigo, Tomm7, Anln, Dctn4, Pold3, Ppp1r10, Ring1, Camkmt, Pdss2, Cxxc1, Aatf,
Dynlrb2, Acat2, Uros, Arpc2, Icmt, Atp13a1, Pcgf1, Rab1b, Trim65, Rps23, Cnot3, Trappc4, Bbip1, Dok1, Dhx40, Gfm2, Taf1b, Rufy1, Zfyve19, Tmem219, Snx7, Smad2, Ppig, Bzw2, Drg1,
Irak1bp1, Ublcp1, Spg7, Atp9b, Gtf2h1, Ndufc1, Naglu, Chac1, Gtf3c3, Eef1a1, Mapk8, Rpl34, Pcyt1a, Pcmtd2, Rheb, Gtf2e1, Cul2, Cenpn, Phf20, Poc1a, Lamc1, Med25, Ube2d3, Atp8a1, Slc50a1,
Ddx49, Nkapl, Lca5l, Clk4, Polr3gl, Thap4, Pithd1, Ypel5, Rnft1, Oas2, Hsp90aa1, Mdn1, Rad17, Eci1, Gemin7, Cd47, Rnf4, Ndfip1, Rpl39, Dock8, Zdhhc6, Stpg2, Commd2, Slco3a1, Ythdc2,
Ndufb2, Gpr19, Tbc1d10a, Mrpl20, Klc1, Slain2, Nsmce1, Orc5, Vcpip1, Gadd45gip1, Rnf7, Hddc2, Zbtb43, Ppp1r3d, Ralgapb, Gatm, Tnrc6c, Tmem9b, Prpf4, Bop1, Smpd1, Commd3, Nrbp1, Inpp1, Usp25,
Ilf3, Sh3bp5l, Ppie, Gtf3c1, Rbm39, Arpc1a, Dusp1, Gen1, Srek1ip1, Nup153, Rasgrp1, Tufm, Orc6, Nabp1, Mcph1, Slc61a1, Akap11, Smarca4, Smndc1, Zfr2, Dtwd2, Aldh3a2, Arhgap17, Cstf2t, Ncapd3,
Exosc7, Kif3b, Mrto4, Alas1, Mier2, Pex7, Tsen2, Rps27, Cc2d1a, Ube2b, Zfc3h1, Cant1, Lypla2, Psmd2, Mrpl21, Sos1, Klhdc3, Nop56, Rasa1, Numb, Zscan22, Dcaf10, Cog5, Sccpdh, Wdfy3,
Nup133, Ermp1, Cops5, Wwp1, Eif4g2, Slc36a4, Smchd1, Pigm, Usp24, Hspa4l, Chka, Dcaf17, Zswim8, Dusp8, Spg11, Eef2, Prrc2a, Mks1, Rnf214, Nop2, Srp19, Slc16a6, Hspa4, Ncoa7, Pik3ap1,
Catsper2, Agbl5, Pop4, Acat1, Stx12, Mfn2, Zmym1, Tspo, Pigc, Trip13, Recql, Rnh1, Gtf3a, Slbp, Emc4, Cd164, Ccnl2, Arfip2, Tyms, Thg1l, Map2k5, Erap1, Dhrs11, Alg14, Tyw5,
Rac1, Osbpl7, Psmg4, Hnrnpa3, Vps33a, Zer1, Ddx20, Ilf2, Zfand2b, Ccnc, Nfe2l1, Nrf1, Brpf3, Tbc1d15, Mcm4, Usp5, Itm2b, Krcc1, Itfg2, Psmb7, Klhl26, Dhx30, Oxr1, Dusp5, Specc1l, Zc3h6,
Klhdc2, Med17, Cep350, Rpf1, Zc3hav1l, Mettl25, Crkl, Rev1, Serac1, Fxr2, Tacc1, Acad8, Mbd1, Cand1, Chtf8, Ppil4, Nudt16, Zbtb34, Rps6ka5, Ppm1a, Sumo1, Eaf1, Spata7, Tec, Gipc1,
Iqcb1, B3galt6, Tbrg1, Alkbh3, Rbpms, Ppp1r12a, Ddhd2, Bcdin3d, Ss18l1, Rela, Ap3b1, Lpcat1, Fam222b, Brk1, Bad, Naa60, Tradd, Actr1b, Nnt, Rpl15, Ets2, Spcs2, Mogs, Med20, Gnai3,
Nsa2, Exd1, Kat8, Nmt2, Fdxacb1, Pelp1, Rabep2, Gpn1, Dmxl1, Synj1, Lin9, Tgs1, Cab39l, Pomp, Sgcb, Oxnad1, Tmem192, Lxn, Haus2, Carf, Mavs, Eif3a, Mtx3, Khk, Ankrd52, Endov,
Glcci1, Plekhf2, Cdc42se2, Zdhhc1, Rhot1, Ubfd1, Crebl2, Polr1c, Mycbp, Mlst8, Clptm1l, Pcif1, Acp1, Tpx2, Eef1b2, Map4k3, Anapc4, Mcoln1, Lrrc40, Tmem143, Snapc2, Rin3, Erc1, Smc2, Ppil2,
Rpap1, E2f4, Rnf170, Manbal, Rragd, Ogfod3, Xpot, Tsg101, Hnrnpul1, Tor3a, Fastkd3, Ptgr2, Pyroxd1, Flot2, Anxa11, Anxa2, Kif3c, Trim56, Fbxo11, Kat5, Cep85, Fastkd2, Map3k7, Hmgn2, Galnt10,
Epc2, Rprd1b, Mpz, Ranbp2, Ptpn3, Wdhd1, Etfa, Tbce, Adnp, Mrpl43, Lrp6, Tnip2, Pole4, Vps26b, Ptpn23, Smc3, Pgk1, Tmf1, Tmem64, Slc35b1, Focad, Sptan1, Ulk2, Fam151b, Ska3,
Glul, Armc7, Stag3, Smyd3, Rfc1, Bud31, Spn, Klhdc1, Rbm8a, Ndufa9, Kbtbd2, Acer2, Cnbd2, Ddx28, R3hdm4, Lsm5, Cul1, Megf8, Rps2, Bach1, Phf7, Wdr90, Rps6, Gga3, Kptn,
Taf1d, Rps9, Klhl36, Dnajc2, Vps29, Nin, Rbm25, Homer3, Arl2bp, Med9, Nol7, Polr3d, Tubgcp2, Mcm3, Wdr12, Txnrd2, Cdk16, Zcchc10, Brap, Plrg1, Trappc10, Zbtb24, Actr2, Calm3, Cycs,
Usp31, St13, Ccdc90b, Pgp, Nup205, Mon1a, Exosc6, Ddx11, Mrpl16, Igfbp4, Ddx21, Sbf1, Ubr4, Dnajc30, Traf6, Zc3hc1, Ldb1, Nup85, Nsun2, Bet1, Rwdd3, Srsf11, Bysl, Tomt, Mtdh,
Tmem59, Paip2, Tmco1, Zdhhc20, Frg1, Basp1, Kbtbd7, Mrpl1, Shisa5, Ctnna1, Brd4, Chmp2b, Avl9, Rhoa, Ripply3, Zfand3, Uba2, Map4k1, Ap1ar, Tusc3, Commd4, Dars2, Tatdn2, Rabl3, Dstn,
Alg12, Hps3, Cpq, Psmg2, Hbs1l, Scarb1, Fkbp3, Tmem170b, Nfu1, Slc38a6, Zfyve16, Ctnna3, Chdh, Phactr2, Lrrc8c, Trmu, Gspt1, Rpl6, Vps54, Dennd6a, Edc4, Mmab, Fbxl12, Scpep1, Itpkc,
Sec16a, Myl6, Fmnl1, Add1, Srebf1, Dctn5, Nbr1, Git2, Tpr, Coprs, Nrip1, Mis12, Tpk1, Cnrip1, Ccng1, Lrrc8b, Il10rb, Cep95, Pogk, Smg1, Suds3, Eif1ad, Ndufb5, Depdc7, Tmem11, Capn10,
Coa5, Mrps18a, Afap1, Rfc3, Paics, Parp11, Ociad1, Jmy, Marveld3, Med8, Tatdn3, Cdc73, Exosc3, Aff1, Farsa, Zpbp2, Banp, Rc3h2, Zkscan8, Psmd3, Vac14, Nup50, Rpp25l, Cog1, Grk4,
Ppp2r2a, Rnpc3, Brat1, Hnrnpl, Cd37, Med27, Ost4, Abi2, Magohb, Sestd1, Kdg4, Klhdc4, Slc25a20, Ndufs1, Pip4k2c, Ints7, Xpo1, Fbxo42, Rraga, Ptk2, Arl2, Pdp2, Rhbdd1, Ggnbp2, Tmem39b,
Dand5, Yme1l1, Nlk, Lrrc58, Tmed8, Rbm5, Ddx6, Sdf2, Itga8, Bclaf1, Fiz1, Nup37, Ccdc71, Slc35a3, Zc3h3, Ap5m1, Cse1l, Cln5, Stk38l, Dph3, Ints10, Wdr36, Tnfrsf11a, Ptges3, Cabyr,
Psmd7, Ppt1, Cyb5r1, Ywhah, Ccnt1, Ankle2, Thumpd3, Rpl14, Fam3a, Ndufv2, Foxp4, Rsu1, Gabpa, Hcst, Dis3l2, Ing5, Eif3d, Ddx39b, Rplp2, D2hgdh, Pigh, Ndufaf6, U2surp, Rbm33, Prdx1,
Cd46, Gorab, Flii, Zswim7, Itgb1, Atp6v1d, Taf12, Stoml2, Vps37a, Mon1b, Rab18, Map3k3, Yrdc, Smpd3, N4bp2, Farsb, Aco1, Ddx59, Wdr74, Lyrm2, Txnl1, Fam217b, Rnf19b, Eml4, Klhl18,
Uqcrfs1, Psmb1, Ggct, Usp10, Wdfy4, Fam114a2, Zcrb1, Golga1, Ube2k, Ssx2ip, Acot7, Cdca8, Slx4ip, Ctns, Zc3h4, Fyttd1, Tox4, Ehd1, Tspan4, Cdc37l1, Ncln, Eif2ak1, Tacc3, Cops7b, Gtpbp4,
Dtx3l, Txndc17, Vta1, Ncoa3, Wdr25, Mapk7, Tsfm, Cdk19, Tcf3, Vmp1, Sfswap, Clns1a, Cox10, Gnb1, Dpy19l4, Yeats2, Map3k8, Ubxn6, Ap3s2, Prmt3, Rad1, Rpl28, Atrn, Nr1d2, Smim13,
Txnl4b, Ube3b, Pradc1, Tmem127, Foxj2, Notch2, Jrk, Nprl2, Mrps35, Rexo4, Thrap3, Nfrkb, Ubxn2a, Hspd1, Trmt10c, Prpsap1, Ttl, Bcl2l2, Nde1, Dhx9, Hbp1, Arpc4, Nsun4, Wdr62, Eif4e2,
Tefm, Nudt3, Armc10, Dtx4, Wdr6, Agk, Mpst, Fzd4, Lzic, Aven, Mfap3, Herc1, Ppid, Pex2, Rad54b, Bbs2, Tcaim, Btaf1, Tpd52, Polr2j, Ezh2, Dnajb1, Apbb1, Meis1, Thoc1,
Ttc14, Kif18a, Rapgef6, Csf3r, Hook1, Slc39a7, Ptgs2, Ebi3, Vipas39, Npm1, Mapkbp1, Ptcd1, Hdhd2, Cetn3, Maea, Ube2r2, Ap1g1, Snrnp35, Vamp1, Epb41l1, Haus5, Hps1, Arf6, Lztr1, Snrpg,
Dync1li1, Hemk2, Abca1, Degs1, Tsn, Wasl, Got1, Usp4, Usp21, Sap18, Vamp4, Tm2d3, Gtpbp3, Nfx1, Slc26a2, Stam, Polr3k, Cap1, Patl1, Pdia3, Me1, Ppp2r5e, Ykt6, Ctso, Papola,
Sh3yl1, Top3a, Nsmce2, Trpm7, Atp6v1h, Ccdc15, Mbd2, Glud1, Acox1, Snrnp200, Sdhc, Ccdc66, Glg1, Il27, Chmp5, Hook3, Ccdc124, Aff4, Rars2, Prelid1, Trib3, Mgat2, Letmd1, Afg2a, Mrps30,
Gsto2, Ndufb6, Nfs1, Pts, Vps16, Thumpd2, Mier1, Rab33b, Ddx46, Cish, Tssc4, Ccdc127, Prpf6, Gosr2, Chic2, Cdk5rap2, Cog3, Kdm5a, Cstf1, Tmcc2, Nop58, Mcmbp, Ube4a, Plcg2, Timcc,
Mrps5, Larp7, Nol10, Tpgs1, Stard4, Fastk, Slc9d1, Sp100, Hdac5, Zbtb49, Ubqln1, Smarca5, Csrp1, Stat2, Yipf4, Pctp, Aldh2, Snrnp70, Dennd1b, Hnrnpa2b1, Noc3l, Tbc1d2, Dnajc8, Neurl2, Slc15a4,
Srprb, Stx18, Lamp1, Coa6, Zbtb40, Itfg1, Lysmd3, Capn7, Akap10, Vdac1, Dsn1, Fdxr, Klf16, Ctr9, Sugp1, Coq10b, Ptar1, Psph, Vdac2, Slc20a2, Naa30, Med18, Cdc16, Ptpn11, Cmtm6,
Zbp1, Ap3d1, Hpse, Umps, Rwdd1, Wdr19, Trmt6, Hic2, Atg12, Pcnp, Lrr1, Ptbp3, Hemk1, Maff, Gnpda2, Tssk6, Dzip3, Mettl1, Mau2, Pgm2, Esf1, Atp10a, Abcd4, Eif2b4, Magoh,
Dennd1c, Jagn1, Hif1an, Ipo9, Mat2a, Strap, Ptcd3, Pik3r4, Mtmr10, Ighmbp2, Tprkb, Atp6ap2, Josd1, Adsl, Ddx60, Cyth2, Mad2l1, Hjurp, Gba2, Yeats4, Tra2b, Canx, Riok3, Prr14l, Ube2g2,
Nosip, Abcc4, Rpl26, Ppwd1, Mrps33, Skap2, Arf1, Maf1, Ankfy1, Rap2b, Rad52, Hars2, Klhl9, Psme3, Poc1b, Agfg1, Pigt, Phospho1, Cidea, Zranb2, Lmtk2, Tubgcp3, Cluh, Cactin, Vma12,
Flcn, Asb7, Trim14, Nbas, Sec31a, Rtel1, Cds1, Pim3, Dnttip1, Rac2, Ywhaq, Smyd5, Pan2, Hmbox1, Ankrd11, Surf6, Gpn3, Gtf3c2, Sh2b1, Xpo4, Ap2a2, Fbxl8, Gcfc2, Nme2, Csrnp2,
Dus4l, Fkbp8, Cenpk, Ttc19, Arl5a, Slc39a13, Ddx50, Oma1, Mrpl53, Wdr33, Vps35, Parp10, Slc12a7, Asph, Il17rb, Timm17b, Poglut1, Psma2, Get4, Zbtb5, Nck1, Pan3, Yipf6, Usp1, Cep68,
Hdlbp, Timm8b, Dpp7, Sike1, Ascc1, Pnrc2, Akap8, Bscl2, Epg5, Ywhab, Srp68, Tcf25, Eny2, Ipp, Nip7, Ebag9, Gnpat, Mrpl39, Zdhhc21, Slc25a12, Epb41l2, Rer1, Grwd1, Ccdc171, Mthfr,
Srsf6, Med11, Rpl29, Psmb8, Chtop, Stx2, Exo1, Ntmt1, Rnf114, Tmtc4, Rab24, Lcorl, Mpv17, Cbll1, Coxfa4, Cog8, Ap5z1, Usp15, Rnaseh1, Cwc25, Faf1, Ythdc1, Paxbp1, Atrip, Cep250,
Eefsec, Efcab7, Scyl3, Acbd3, Cep70, Gmcl1, Arcn1, Rcbtb1, Ctnnd1, Ccndbp1, Nanp, Tmem184c, Apip, Txndc15, Csnk2a1, Cnksr3, Zscan26, Mvb12b, Fnip2, Naa16, Timm17a, Trim35, Nsf, Ngrn, Psmc5,
Mdh2, Cpeb2, Pold2, Phf8, Rbm26, Opa1, Eef1e1, Gpbp1, Phka2, Tmem147, Lpcat3, Usp46, Mob1a, Tmed4, Nab1, Nusap1, Ist1, Itpa, Tbcb, Plekha3, Brf1, Arfrp1, Ubxn2b, Cdadc1, Ncf2,
Fkrp, Alox5ap, Sltm, Fbxo38, Rps21, Rbm6, Ube3a, Pkmyt1, Pnpla8, Spty2d1, Ncstn, Tm9sf2, Trim41, Tsc1, Cox15, Exoc5, Lyset, Gsto1, Pex3, Zc3h13, Nipsnap3b, Slc30a7, Dera, Dnajc25, Rtf1,
Golt1b, Aimp1, Gk5, Utp20, Mettl6, Mblac2, Leprotl1, Dap, Lrrc57, Krit1, Hyou1, Ppp2r2d, Mettl22, Lrrc51, Usp33, Rnf25, Mtx1, Smim14, Btd, Phrf1, Inip, Rhbdd3, Tap1, Gpr107, Arhgap10,
Xtbd1, Tmem242, Pphln1, Rabggtb, Cc2d1b, Rint1, Nphp4, Tbrg4, Nt5dc1, Slc4a1ap, Cry1, Mplkip, Rpl35a, Timm10b, Ndor1, Fancl, Ing3, Pttg1ip, Lyrm1, Emc9, Adam17, Akap9, Usb1, Mettl16, Mea1,
Adh5, Aarsd1, Lrig2, Mthfsd, Rabl6, Mtif2, Kremen1, Bod1, Eftud2, Vps52, Gng5, Eef1d, Nutf2, Extl2, Camk2d, Dcp2, Eif3h, Irf1, Pi4k2a, Cpne2, Myo6, Ptpra, Mysm1, Vrk1, Wars2,
Vps9d1, Cwf19l1, Trmt1l, Rfxap, Tmem203, Polq, Snrnp25, Zmym4, Abcf2, Ctu1, Cep55, Calm2, Calr3, Glod4, Pet117, Pik3c2a, Btbd8, Tmx1, Ecd, Pars2, Slc25a1, Akip1, Scfd1, Ino80, Ccnl1,
Ccdc43, Ndufb7, Nmnat1, Usp47, Wac, Mob4, Cdkn1a, Csnk2a2, Clpp, Pigx, Lclat1, Dlst, Rbm22, Zscan21, Dolk, Intu, Dock2, Banf1, Rab31, Tmem258, Setdb2, Ss18, Pacrgl, Ddx17, Ndufs7,
B3gnt2, Slc17a5, Fubp1, Galnt11, Tmem42, Ccnf, Prpf3, Rpl37, Wdr45, Dpp8, Nt5m, Iqck, Cks2, Tmem165, Pdcd2, Palb2, Zfr, Abce1, Fam120b, Armc6, Mmaa, Copb2, Frat2, Dnajc28, Mis18a,
Zcchc9, Ctnnb1, Aasdh, Ptp4a1, Nsun3, Kansl3, Setd7, Mzt1, Baz1b, Sdhd, Pik3r1, Bckdha, Arglu1, Opa3, Mtbp, Plaa, Rnf115, Anapc13, Kif1c, Tmed1, Gpam, Mrpl15, Mtmr12, Hnrnpa1, Rmi1,
Zdhhc3, Cyb5d2, Dbr1, Ankle1, Polr3b, Lgalsl, M6pr, Mtmr9, Acot4, Fam227a, Ccnd3, Auh, Thap6, Nmral1, Gltp, Uqcrc2, Orc3, Ankrd12, Rbm43, Rnf123, Ptprj, Bicd2, Gstcd, Ccdc88b, Thumpd1,
Aggf1, Ier3ip1, Utp3, Pdcd11, Prmt2, Abcd3, Serinc1, Rab13, Mif4gd, Fau, Ndufa6, Mims1, Echs1, Utp18, Ube2q2, Cab39, Clcn3, Wdr41, Mrpl52, Slc9a8, Mtf1, Clock, Txlnb, Ift52, Qrich1,
Mob2, Acadsb, Ado, Bccip, Osgepl1, Ccdc62, Idh2, Uba6, Mbd5, Gpsm2, Htatsf1, Slc22a15, Tmem101, Ogfr, Vcl, Nsun5, Zmiz2, Actn4, Gstm4, Timmdc1, Gpatch3, Bcl2l13, Oxld1, Cep78, Tcf4,
Med14, Preb, Sdha, Hsf1, Tchp, Dhodh, Phka1, Dnaja4, Rock1, Dym, Ube2s, Nup188, Fut4, Trmt44, Kat7, Cebpg, Pak1ip1, Usp36, Tbc1d9b, Ctdp1, Prpsap2, Cog4, Mettl8, Hinfp, Mocos,
Mta3, Cutc, Rnmt, Pacs1, Wee1, Cerkl, Ric8b, S100pbp, Sar1b, Smap1, Eif3m, Lonp1, Poldip2, Vps13b, Xrcc4, Ptpre, Ankrd10, Parpbp, Rab6a, Nfat5, Lacc1, Vkorc1, Slc29a3, Cdk13, Cherp,
Ubn1, Oat, Plcb1, Sptlc1, Sirt6, Prdm11, Rb1cc1, Pop7, Ndufaf5, Bdp1, Cenpf, Chpf2, Alkbh5, Slc7a11, Mettl3, Tpt1, G2e3, Idi1, Pyroxd2, Blmh, Vps25, P2rx4, Exoc2, Crtc2, Pmaip1,
Vti1b, Tubgcp5, Cox5b, Timm10, Otub1, Zc2hc1a, Polr2g, Rpl18a, Atg5, Top2b, Micall1, Tyw3, Pard3b, Mlec, Setd3, Eid1, Fbxw2, Lsm10, Ssna1, Zbtb45, Smox, Cnot6, Tmem116, Scaf8, Erlin1,
Cdca7, Dyrk2, Fus, Tubb4b, Hint2, Tnpo3, Lypla1, Copb1, Cdkl2, Plk2, Gopc, Psme2, Eri2, Bbs10, Exosc10, Klf7, Sipa1l1, St3gal6, Ywhag, Ptpn7, Smad4, Them4, Wdr82, Tfg, Emg1,
Dffb, Mospd3, Npm3, Slc25a26, Hnrnpc, Psmg3, Lyar, Tapt1, Dock5, Mtrr, Stk36, Ppp6c, Mrpl11, Pstpip1, Ilkap, Tmem208, Clasp1, Ext1, Nubp1, Fam219a, Arc, Rbbp4, Pggt1b, Entpd4, Yipf3,
Trappc6b, Mtch2, Psmb4, Tmem109, Nrde2, Tcea1, Cct4, Mlh3, Timm9, Slc35b2, Nprl3, Ddx55, Tspan5, Pqbp1, Drg2, Mtf2, Lats1, Acbd6, Taco1, Stx17, Atp13a3, Timm22, Atp6v1f, Nup35, Tmem87a,
Ndc80, Trdmt1, Spdya, Agtrap, Cmpk2, Polr2i, Ppp2r3a, P2ry2, Espl1, Vcf1, Dnajc19, Synj2bp, Shc1, Nsl1, Atg10, Gpr160, Naa15, Tial1, Ran, Dcp1a, Arfgap3, Luc7l2, Secisbp2, Ddx27, Tmem41b,
Zfp14, Rbm4b, Idh1, Trib1, Man2b2, Tex14, Map3k4, Rrn3, Rpl9, Npl, Smim7

Gene list: FOXO3 22982991 ChIP-Seq MACROPHAGES Mouse
Study: PMID:22982991
